Phenotype: increased duration of mitotic G2 DNA damage checkpoint during cellular response to ionizing radiation
Species: Schizosaccharomyces pombe
Database: PomBase single-locus phenotype annotations
Description: A cell cycle checkpoint phenotype in which the duration of cell cycle arrest or delay due to regulation by the mitotic G2 DNA damage checkpoint is greater than in wild type during a cellular response to ionizing radiation.
Identifier: FYPO:0005953
Synonyms: delayed mitotic G2 DNA damage checkpoint deactivation during cellular response to ionizing radiation; increased duration of mitotic G2 DNA damage checkpoint during cellular response to IR; prolonged mitotic G2 DNA damage checkpoint during cellular response to ionizing radiation
Parent terms: is a abnormal mitotic cell cycle regulation during cellular response to ionizing radiation; is a abnormal mitotic G2 DNA damage checkpoint

Genes whose perturbation gives this phenotype (1):
- ctp1 (CtIP family endonuclease): ctp1delta (deletion, microscopy) PMID:21098122
